Organism: Homo sapiens
Source: ChEA3, Enrichr query co-occurrence library
Content: the 300 genes that most often appear with the factor in gene lists submitted for enrichment analysis

Co-occurring genes (299):
NCOA3, EGR1, LCOR, HOOK2, FEM1C, SRCAP, POLR1G, PDPK1, POLR1B, MDM2, TRAF3, GNPDA1, KLF6, CTDSP2, BHLHE40, ZNF121, HMGCS1, SERPINB8, PRNP, TNPO1, MELTF, DDIT4, SLC38A1, DDX21, DHX15,
EPRS1, HNRNPU, HOOK1, DUSP5, ZNF91, NFIB, ZNF148, PXDN, HOOK3, TNRC6B, ZKSCAN1, MDM4, CBX5, ZNF426, CHD9, AURKB, TXNIP, SLC22A5, CFLAR, WSB1, MRPS7, DDX17, CHD6, LDLR, XIAP,
TAOK1, AFF4, FANCA, COLEC11, NAMPT, SMG1, BCLAF1, FOS, BRWD1, HHAT, NR3C1, NFAT5, SLC38A2, KLHL24, ZNF561, ITM2C, JUN, CDK6, NF1, IER3, LRIG1, ZFHX3, MCL1, PIK3R1, MYC,
DMTF1, CEMIP2, ZNF264, AMD1, HIF1A, DUSP12, MBNL1, DUSP6, NRIP1, PRKCSH, BAZ1A, CHD7, ZNF83, GDF15, NUFIP2, WNK1, ABHD2, PKN1, VPS13C, PHACTR2, AGO2, ZNF587, MAT2A, AHR, NUCKS1,
PPP1R15B, FAM20B, ADNP, ATM, SGK1, CPEB4, SMAD5, ANKRD12, ZNF37A, PFKFB3, SLC7A5, SOD2, DCP2, PLPPR3, CHEK2, DYRK2, IL6ST, PRRC2C, FOXP1, GSK3B, VEGFA, KMT2A, SPAG9, CHD1, SERBP1,
ATF7IP, BBX, ZNF791, FOXN2, PHC3, ID3, NFIC, RUNX1, PMAIP1, ZNF557, MKLN1, RND3, PHACTR4, NFIX, ETS1, ARIH1, PITRM1, SLC4A7, THBS1, MACF1, ZNF292, SLC7A1, CYCS, RORA, PIGU,
TOP1, UGCG, KLHL8, ZFX, ABLIM1, ZNF652, MRPS12, ZFP36L2, CREBRF, JARID2, CTSB, MIGA1, SF3B3, PCDHB16, DPYSL2, AZIN1, HNRNPH1, ARID4B, SON, XPO1, MAP4K4, NIBAN1, RBM12B, PHLDA1, TRIB1,
LPP, FYN, EFNA2, LPAR1, RIGI, POPDC1, MED13, LRRFIP1, KLF4, ZNF260, TMPO, LUC7L3, PUM2, TFRC, EIF2AK2, KLF9, QKI, ZNF451, PHF3, STAT1, NAA15, TIPARP, SLC30A7, KMT2E, N4BP2L2,
SIRT1, FOXN3, MTDH, ZNF480, ZBTB44, AHNAK, NABP1, FNDC3B, ZMAT3, GFPT1, RAB11FIP1, ELK4, ATF3, SETX, INSL6, HSPA4L, NAA25, AAK1, RYBP, STAG2, SSR1, ETS2, WAC, BTAF1, ZNF160,
ZNF493, PTP4A3, MGAM, MTF2, WEE1, CITED2, OGA, BTG2, DDX18, HAUS2, TMEM33, FZD9, UBN2, KAT6A, DEK, DLGAP5, ABCB1, JUNB, CREB1, SLC20A1, ZMYM4, PNISR, CLIC4, KMT2C, ACTB,
HIPK2, XK, NCOA7, RHOBTB3, FAM13B, FTH1, GLS2, ATP2B4, ZMYND8, TET2, FOXJ3, MAP4K5, ZFP36, CCND1, FGFR1, TPM4, TCF12, RHOB, KTN1, RPL7L1, ENAH, USP8, RBBP4, CLOCK, XRCC2,
AEN, XRN1, ATRX, BPTF, LARP4, TP53INP1, UGGT1, AHCTF1, ASXL2, PGF, EIF5, ARID2, SCAF11, NT5C2, RESF1, RGS2, IVNS1ABP, TRIM2, ERGIC2, HSPA4, ERBIN, ADD3, ZNF609, NREP

Transcription factor: ZNF562 (zinc finger protein 562)
